Organism: Homo sapiens
Source: Enrichr library Rare Diseases AutoRIF Gene Lists
Set type: genes associated with a disease
Resource: https://amp.pharm.mssm.edu/geneshot/

Genes (27):
PIK3R1, SLC7A7, PIK3CB, C2, AKT2, TRIO, PI3, PITX2, PPARG, ANGPT2, PDK1, IGF1, CD4, SRC, FGD1, BSCL2, BMP4, CD40, IGF1R, GAST, PRKN, LMNA, MTOR, PRKCE, MSRB1,
IRS1, INSR

Set: SHORT syndrome
